MGME1 (Homo sapiens): relations recorded in MSigDB transcription factor motif sets

MGME1 has its expression controlled by ARNT; HIF1A; MAX; MYC; MYCN; YY1.